microRNA set: PCM1
Species: Homo sapiens
Database: miEAA, miRTarBase mature

microRNAs (3):
hsa-miR-129-5p hsa-miR-8055 hsa-miR-33a-5p
